Gene list: WP_KININ_KALLIKREIN_PATHWAY
Species: Homo sapiens
Database: MSigDB 2026.2.Hs, WikiPathways
Description: Kinin Kallikrein pathway
Exact source: WP5089

Members (7):
- SERPING1 (serpin family G member 1)
- BDKRB2 (bradykinin receptor B2)
- KLKB1 (kallikrein B1)
- BDKRB1 (bradykinin receptor B1)
- KNG1 (kininogen 1)
- F12 (coagulation factor XII)
- CPN1 (carboxypeptidase N subunit 1)
